overactive
Homo sapiens, Harmonizome dataset GeneRIF Biological Term Annotations

Set type: biological term
Association: gene-biological term associations from literature-supported statements describing functions of genes
Measurement: association by literature curation

Genes (29):
ADRB3 CDH1 CGN CHRM3 CLDN4 CRP E2F1 ERBB2 ESR1 GJA1 KLK10 MAP2K1 MAP2K2 MAPK1 NEWENTRY NFKB1 NGF NLRP3 NOTCH1 PRKCZ PTPN13 RAF1 SQSTM1 STAT3 TP53
TRIM21 TRPA1 TRPV1 YWHAQ
